Organism: Homo sapiens
Source: MSigDB 2026.2.Hs, GO biological process

Members (34):
- AANAT (aralkylamine N-acetyltransferase)
- AIFM1 (apoptosis inducing factor mitochondria associated 1)
- AVPR1A (arginine vasopressin receptor 1A)
- CALM3 (calmodulin 3)
- CARD9 (caspase recruitment domain family member 9)
- CARTPT (CART prepropeptide)
- CCND1 (cyclin D1)
- CSN1S1 (casein alpha s1)
- CYBA (cytochrome b-245 alpha chain)
- CYBB (cytochrome b-245 beta chain)
- EDN1 (endothelin 1)
- FOS (Fos proto-oncogene, AP-1 transcription factor subunit)
- FOSB (FosB proto-oncogene, AP-1 transcription factor subunit)
- FOXO3 (forkhead box O3)
- GPER1 (G protein-coupled estrogen receptor 1)
- GRM5 (glutamate metabotropic receptor 5)
- HCN2 (hyperpolarization activated cyclic nucleotide gated potassium and sodium channel 2)
- INHBA (inhibin subunit beta A)
- KRAS (KRas proto-oncogene, GTPase)
- NEFL (neurofilament light chain)
- PARP1 (poly(ADP-ribose) polymerase 1)
- PRKCA (protein kinase C alpha)
- PRKN (parkin RBR E3 ubiquitin protein ligase)
- PTPRC (protein tyrosine phosphatase receptor type C)
- RPL27 (ribosomal protein L27)
- SCNN1A (sodium channel epithelial 1 subunit alpha)
- SCNN1B (sodium channel epithelial 1 subunit beta)
- SCNN1D (sodium channel epithelial 1 subunit delta)
- SCNN1G (sodium channel epithelial 1 subunit gamma)
- SH3RF1 (SH3 domain containing ring finger 1)
- SLC12A3 (solute carrier family 12 member 3)
- STK39 (serine/threonine kinase 39)
- UCN3 (urocortin 3)
- WNK4 (WNK lysine deficient protein kinase 4)

Set: GOBP_RESPONSE_TO_MINERALOCORTICOID
response to mineralocorticoid
Exact source: GO:0051385
